# LINC01928

Organism: Homo sapiens
Source: Enrichr library lncHUB lncRNA Co-Expression
Set type: genes whose expression correlates most with the named gene across public RNA-seq samples
Resource: https://amp.pharm.mssm.edu/lnchub/

Genes (100):
- ABHD14A-ACY1 (ABHD14A-ACY1 readthrough)
- ACADM (acyl-CoA dehydrogenase medium chain)
- ACOT11 (acyl-CoA thioesterase 11)
- ACSF2 (acyl-CoA synthetase family member 2)
- ACSM2A (acyl-CoA synthetase medium chain family member 2A)
- ACSM2B (acyl-CoA synthetase medium chain family member 2B)
- ACY1 (aminoacylase 1)
- AGMAT (agmatinase (putative))
- AGXT2 (alanine--glyoxylate aminotransferase 2)
- AK4 (adenylate kinase 4)
- ALDH4A1 (aldehyde dehydrogenase 4 family member A1)
- ALDH6A1 (aldehyde dehydrogenase 6 family member A1)
- ALDOB (aldolase, fructose-bisphosphate B)
- ARHGAP24 (Rho GTPase activating protein 24)
- ASB15 (ankyrin repeat and SOCS box containing 15)
- AXDND1 (axonemal dynein light chain domain containing 1)
- BBOF1 (basal body orientation factor 1)
- BBOX1 (gamma-butyrobetaine hydroxylase 1)
- BHMT (betaine--homocysteine S-methyltransferase)
- BHMT2 (betaine--homocysteine S-methyltransferase 2)
- BKGD (beta-keto-L-gulonate decarboxylase)
- BPHL (biphenyl hydrolase like)
- CALB1 (calbindin 1)
- CLCN5 (Cl-/H+ antiporter 5)
- CMBL (carboxymethylenebutenolidase homolog)
- CRYAA (crystallin alpha A)
- CRYL1 (crystallin lambda 1)
- CTXN3 (cortexin 3)
- CUBN (cubilin)
- CYP4A11 (cytochrome P450 family 4 subfamily A member 11)
- DHDH (dihydrodiol dehydrogenase)
- DMGDH (dimethylglycine dehydrogenase)
- DNAJC16 (DnaJ heat shock protein family (Hsp40) member C16)
- EHHADH (enoyl-CoA hydratase and 3-hydroxyacyl CoA dehydrogenase)
- ENPP6 (ectonucleotide pyrophosphatase/phosphodiesterase 6)
- ERICH4 (glutamate rich 4)
- FAM151A (family with sequence similarity 151 member A)
- FMO1 (flavin containing dimethylaniline monoxygenase 1)
- GATM (glycine amidinotransferase)
- GGACT (gamma-glutamylamine cyclotransferase)
- GLYAT (glycine-N-acyltransferase)
- GLYATL1 (glycine-N-acyltransferase like 1)
- GPX3 (glutathione peroxidase 3)
- HAO2 (hydroxyacid oxidase 2)
- HIBCH (3-hydroxyisobutyryl-CoA hydrolase)
- HOGA1 (4-hydroxy-2-oxoglutarate aldolase 1)
- KHK (ketohexokinase)
- KIAA1191 (KIAA1191)
- KL (klotho)
- LOC102724652 (crystallin alpha A2)
- MIOX (myo-inositol oxygenase)
- MME (membrane metalloendopeptidase)
- MSRA (methionine sulfoxide reductase A)
- NAT8 (N-acetyltransferase 8 (putative))
- NOX4 (NADPH oxidase 4)
- NPHS1 (NPHS1 adhesion molecule, nephrin)
- NPHS2 (NPHS2 stomatin family member, podocin)
- OVCH2 (ovochymase 2)
- PBLD (phenazine biosynthesis like protein domain containing)
- PCK1 (phosphoenolpyruvate carboxykinase 1)
- PDZK1 (PDZ domain containing 1)
- PDZK1IP1 (PDZK1 interacting protein 1)
- PEPD (peptidase D)
- PLCL1 (phospholipase C like 1 (inactive))
- PRODH2 (proline dehydrogenase 2)
- PTH1R (parathyroid hormone 1 receptor)
- RBP5 (retinol binding protein 5)
- RNF212B (ring finger protein 212B)
- SFXN2 (sideroflexin 2)
- SHMT1 (serine hydroxymethyltransferase 1)
- SLC12A3 (solute carrier family 12 member 3)
- SLC13A3 (solute carrier family 13 member 3)
- SLC16A12 (solute carrier family 16 member 12)
- SLC16A4 (solute carrier family 16 member 4)
- SLC16A9 (solute carrier family 16 member 9)
- SLC17A1 (solute carrier family 17 member 1)
- SLC22A12 (solute carrier family 22 member 12)
- SLC22A13 (solute carrier family 22 member 13)
- SLC22A6 (solute carrier family 22 member 6)
- SLC22A8 (solute carrier family 22 member 8)
- SLC23A1 (solute carrier family 23 member 1)
- SLC34A1 (solute carrier family 34 member 1)
- SLC34A3 (solute carrier family 34 member 3)
- SLC36A2 (solute carrier family 36 member 2)
- SLC5A10 (solute carrier family 5 member 10)
- SLC5A12 (solute carrier family 5 member 12)
- SLC6A19 (solute carrier family 6 member 19)
- SLC7A13 (solute carrier family 7 member 13)
- SLC7A7 (solute carrier family 7 member 7)
- SLC7A9 (solute carrier family 7 member 9)
- SMIM24 (small integral membrane protein 24)
- SUCLG1 (succinate-CoA ligase GDP/ADP-forming subunit alpha)
- TINAG (tubulointerstitial nephritis antigen)
- TMEM174 (transmembrane protein 174)
- TMEM207 (transmembrane protein 207)
- TMEM52B (transmembrane protein 52B)
- UGT2B7 (UDP glucuronosyltransferase family 2 member B7)
- UPP2 (uridine phosphorylase 2)
- WDR72 (WD repeat domain 72)
- XPNPEP2 (X-prolyl aminopeptidase 2)
